bronchiolitis obliterans
Mus musculus, Alliance of Genome Resources disease annotations

A obstructive lung disease involving obstruction of the bronchioles due to inflammation and fibrosis which occurs as a complication of various lung conditions or physiological insults.

Identifier: DOID:2799
Synonyms: bronchiolitis exudativa; bronchiolitis fibrosa obliterans; Constrictive Bronchiolitides; Constrictive Bronchiolitis; Exudative Bronchiolitides; Exudative Bronchiolitis
Parent terms: is a bronchiolitis; is a interstitial lung disease
Child terms with annotated genes: Organizing Pneumonia (2)
Evidence codes: IEA electronic annotation

Associated genes (32):
- Mmp9 (matrix metallopeptidase 9): marker via orthology, IEA based on MMP9 (Hsa)
- Nos3 (nitric oxide synthase 3, endothelial cell): marker via orthology, IEA based on Nos3 (Rno)
- Gzmd (granzyme D): marker via orthology, IEA based on GZMB (Hsa)
- Cxcl11 (chemokine (C-X-C motif) ligand 11): marker via orthology, IEA based on CXCL11 (Hsa)
- Sftpd (surfactant associated protein D): marker via orthology, IEA based on SFTPD (Hsa)
- Cd86 (CD86 antigen): implicated via orthology, IEA based on Cd86 (Rno)
- Nod2 (nucleotide-binding oligomerization domain containing 2): implicated via orthology, IEA based on NOD2 (Hsa)
- Il4 (interleukin 4): marker via orthology, IEA based on Il4 (Rno)
- Scgb1a1 (secretoglobin, family 1A, member 1): marker via orthology, IEA based on SCGB1A1 (Hsa)
- Gzmc (granzyme C): marker via orthology, IEA based on GZMB (Hsa)
- Edn1 (endothelin 1): implicated via orthology, IEA based on EDN1 (Hsa)
- Csf2 (colony stimulating factor 2 (granulocyte-macrophage)): marker via orthology, IEA based on Csf2 (Rno)
- Ccl5 (C-C motif chemokine ligand 5): marker via orthology, IEA based on Ccl5 (Rno)
- Ace (angiotensin I converting enzyme): implicated via orthology, IEA based on Ace (Rno)
- Gzmn (granzyme N): marker via orthology, IEA based on GZMB (Hsa)
- Mbl2 (mannose-binding lectin (protein C) 2): implicated via orthology, IEA based on MBL2 (Hsa)
- Cxcl10 (C-X-C motif chemokine ligand 10): marker via orthology, IEA based on CXCL10 (Hsa)
- Gzme (granzyme E): marker via orthology, IEA based on GZMB (Hsa)
- Ccl22 (C-C motif chemokine ligand 22): marker via orthology, IEA based on CCL22 (Hsa)
- Gzmf (granzyme F): marker via orthology, IEA based on GZMB (Hsa)
- Cxcl9 (C-X-C motif chemokine ligand 9): marker via orthology, IEA based on CXCL9 (Hsa)
- Foxp3 (forkhead box P3): marker via orthology, IEA based on Foxp3 (Rno)
- Il1rn (interleukin 1 receptor antagonist): marker via orthology, IEA based on IL1RN (Hsa)
- Ccl7 (C-C motif chemokine ligand 7): marker via orthology, IEA based on Ccl7 (Rno)
- Ccl2 (C-C motif chemokine ligand 2): implicated via orthology, IEA based on Ccl2 (Rno)
- Nos2 (nitric oxide synthase 2, inducible): marker via orthology, IEA based on NOS2 (Hsa)
- Gzmb (granzyme B): marker via orthology, IEA based on GZMB (Hsa)
- Il13 (interleukin 13): marker via orthology, IEA based on IL13 (Hsa)
- Tlr9 (toll-like receptor 9): implicated via orthology, IEA based on TLR9 (Hsa)
- Muc1 (mucin 1, transmembrane): marker via orthology, IEA based on MUC1 (Hsa)
- Ccl17 (C-C motif chemokine ligand 17): marker via orthology, IEA based on CCL17 (Hsa)
- Gzmg (granzyme G): marker via orthology, IEA based on GZMB (Hsa)

Further genes annotated to more specific terms (2):
- Tnfrsf1a (tumor necrosis factor receptor superfamily, member 1a)
- Tnfrsf1b (tumor necrosis factor receptor superfamily, member 1b)
